NR2F2 (nuclear receptor subfamily 2 group F member 2) (part 6 of 8)
Homo sapiens, GTRD 20.06

Method: at least one ChIP-seq meta-cluster of the factor in the promoter, -1000 to +100 bp from the transcription start site

Bound genes, continued:
ENSG00000272446, ENSG00000231304, SERPINA13P, RNF220, SNORD8, ENSG00000279704, C20orf204, ZNF426, NR2E3, SERINC2, STARD8, ENSG00000255581, ZNF438, CIB2, LINC03100, PLRG1, DRC12, RPL23AP7, CD24, AC100830.2, SCGB2A2, CCAR1, RNU6-1, ASB1, LINC02537,
SIPA1L1, TMEM54, U62631.1, ATAD2, GNPDA2, ENSG00000223508, RPL10L, ENSG00000253720, KCTD3, IDI2-AS1, RSAD2, SLC6A7, MIR3187, ZNF165, ETV4, TAF15, IL2RB, AC051619.8, LRRN4, GFUS, ELOVL1, NABP2, ENSG00000273189, SSPN, ENSG00000248996,
ENSG00000279302, CALCOCO1, ENSG00000273025, FADS2, GPM6A, PLCXD1, AL139081.1, APOBEC3C, AL110115.1, CRACD, LOC101927908, ENSG00000233124, CECR2, CCDC47, EEF2KMT, SH2D4A, ENSG00000245322, ATG9A, PSMD1, MIR3189, LINC02936, TIMM21, MIR6775, AC105105.3, LOC124900375,
SLK, ENSG00000237193, SF3B1, UBTD2, ARHGEF10L, LRRC4C, RNF224, DNAJA2, GRIK1-AS3, TET2, LINC01140, DENND1A, RPS27AP20, ENSG00000260992, NCAM1, CEACAM7, TIMCC, ENSG00000182621, TXNDC11, RNU2-53P, RNU1-108P, COL21A1, HMCN2, ENSG00000234025, ENSG00000260249,
LOC110467522, PPP2R1B, HTR3E, SEC63, PTPRG-AS1, URAHP, MRPS27, DZIP1L, GUSB, ACVR1C, KLC3, RNU7-2P, ENSG00000264545, ENSG00000250061, PSMC5, ZNRF2, SART1, ENSG00000243832, CCDC85C, PTPRT, TSPAN4, ANKRD34A, ENSG00000249599, AL354824.1, ENTPD3,
HEG1, STAT6, TBC1D9-AS1, AC090826.2, HERPUD2, MT-TE, RPL32, MIR4531, STRN, WDR76, PTGER2, SNORD93, GSAP, HIGD2A, CCNE1, GGA3, AC091180.4, MNS1, ENSG00000232947, DPP9, EMC2, LINC01322, AC100791.1, DNAH7, AL365356.3,
ENSG00000243193, ANAPC1, CCR4, MPIG6B, VDAC3, ENSG00000262678, DYNC2I1, PMPCA, ENSG00000254929, OR1E1, ENSG00000244490, CD101, ENSG00000266824, TOB1-AS1, LONP2, SMG7-AS1, OR11H5P, ENPP3, ZAP70, PAX2, MALT1-AS1, MIR607, ITPKB-IT1, AC027801.1, RAB26,
GOLGB1, MIR593, AC080075.1, CLSPN, SNORD58A, RNASEK, MIR4662B, CBX6, FGFRL1, ENSG00000278408, EEA1, ENSG00000280270, ACVRL1, ENSG00000251537, SDHA, KLHL20, PRKCZ, ZNF71, ANAPC2, ECI2-DT, DAPK3, THBS1, ENSG00000124097, ENSG00000125514, LINC01844,
VWA2, ENSG00000275437, MT-ND2, ST8SIA5-DT, RGS3, AC022447.1, KRT85, MIR4650-1, ZSCAN10, UGT3A1, CDC25B, F3, ENSG00000279725, IFT20, ENSG00000229511, ENSG00000259562, SLC19A3, AC135782.3, DNAJB4, PIK3C3, MYG1, SCAMP3, LAMB3, ATP2A3, RPL12P23,
TMC1, AC145124.1, ENSG00000276609, GATAD2B, SCRIB, VIM, ENSG00000255074, ATG7, ENSG00000233155, RNA5SP212, ZNF747-DT, ENSG00000279901, SLC18B1, GPR15LG, EML1, LINC02395, DHX30, NBPF11, INTS2, RASL10A, EEF1DP6, PIGQ, S100A9, MIOX, ENSG00000275674,
LOC107985876, TESK2, ENSG00000205360, AC138932.5, ENSG00000279322, ENSG00000254455, GAS2, GPC1, LMAN2L, ENSG00000231808, ENSG00000226515, ENSG00000224066, GLB1L2, NLK, UQCRC2, ZNF764, SLC12A2-DT, ZNF516-AS1, MIR4427, ALG1L10P, TAF12, DNTTIP2, ERI3, GALNT9, ENSG00000231840,
SH2D4B, USP7-AS1, UPF1, CSK, ENSG00000224172, KCTD18, ENSG00000236514, KHDC4, SLC1A6, GAS2L1, LINC00574, PTX4, EGLN2, SLC26A11, BPTFP1, ANKRD2, GFM1, ENSG00000250100, TESC, ENSG00000249098, CCNB2P1, NAA30, ENSG00000227968, ZDHHC18, NECAP2,
NKAP, AC018653.3, TMEM167A, DUXB, RSPH14, LINC01639, MIR4692, CCDC71L, TM2D2, ENSG00000264066, INSYN2A, DDX39B-AS1, CTDSP1, PPP4R2, SNORD1B, LGALS4, NETO2, AF129075.2, LIMD1, INMT-MINDY4, STAG1, CFAP36, RNU6-923P, ENSG00000238199, RNY4P25,
EFCAB3, GLI1, ENSG00000279520, TOP3A, STAG3L4, KCNA4, PKM, PDE7B-AS1, SPPL2A, EIF4A2, SLX4, SNHG17, DAP3, NDUFA12, ZNF385D, ENSG00000262670, RBM4B, AC034102.6, ENSG00000280311, CDHR3, ADCK5, CERK, TYK2, PICK1, SYNPO2L,
CSAG4, RILPL1, CIPC, SMAD3, AC012442.2, GLUL, YY1AP1, TAS2R5, RNU6-395P, ENSG00000229703, TWSG1-DT, SREBF1, RPL13P7, SPEF1, CCNA2, PROM2, ENSG00000256377, KLC4, IZUMO4, ENSG00000255921, TPRG1, ENSG00000225407, ENSG00000243022, KLHL6, SACK1H,
GPR12, AC013403.2, PATJ, ZNF470-DT, ENSG00000266955, PACSIN2, C21orf58, RN7SL688P, ASIC4, ANXA4, ZNF280D, RASGEF1B, LOC101927687, DRC10, COL7A1, AC064853.1, LINC02466, COX4I2, SCDAL, ENSG00000273217, DUT, RNU6-1149P, KCTD2, HEATR1, TGM1,
AC009812.1, PABPC5-AS1, ENSG00000250968, ENSG00000233516, RNU6-916P, ATRAID, ENSG00000213486, RN7SL817P, ENSG00000231454, ENSG00000275361, CCDC81, PHPT1, SHROOM3, TMC5, NSUN2, ENSG00000280057, KRT77, ENSG00000213045, ENSG00000282527, CAST, NUMBL, NUCB2, SERGEF, CYP11B1, PFDN2,
ENSG00000270385, ANKRD36B, GEMIN2, ITGA5, SAT2, CCNB3, FZD6, GID4, ZNF836, TSPAN7, EML6, FLG-AS1, ENSG00000258704, MIR499B, SMARCB1, ZNF92, WFDC2, NTRK2, KRT5, TRAPPC4, MAD1L1, ENSG00000223813, CUX1, LOC105374655, CFL1P1,
ENSG00000279842, ENSG00000259064, ACP1, AC005387.2, ENSG00000273004, ENSG00000272086, ENSG00000253954, MYBL1, SLC25A28, RNU6-784P, INKA2-AS1, GRIA2, PIBF1, LINC01018, AC134349.1, FRY, FBXL14, ROMO1, PSORS1C2, PHEX-AS1, ENSG00000239912, SHLD3, ILF3-DT, RNU6-1158P, AC117498.1,
ENSG00000273373, PPP1R2B, TMPRSS11B, BMAL2, ENSG00000279952, POMT1, PRKCD, ABCA13, JMJD7, H2AC25, FGF12, RPS4XP16, ENSG00000230132, IL20RA, PABPN1, NMB, MBNL2, ENSG00000272524, CASP9, MLPH, ENSG00000228007, ABHD11, CTIF, ENSG00000233529, CEP57,
CDON, CRIM1, ZBTB33, TUBB1, POLD1, RPL6, DNER, TMEM97, SNX12, ENSG00000220804, ENSG00000267321, SLC25A46, TFF3, HSPA4, ENSG00000267312, LINC00365, ENSG00000174977, ARHGEF17, IFT80, ENSG00000159216, ENSG00000205464, ERMARD, HDAC9, HLF, NELL2,
CARS1, ENSG00000217372, SLC43A3, AC104794.3, GUCY1B2, ENSG00000258244, HCG18, GNE, PHETA1, ENSG00000258446, IFT122, SDF4, A2ML1, RASSF2, ENSG00000243352, TRNAU1AP, MAGOH-DT, POMGNT1, AC144831.1, WBP2NL, SMYD4, COA4, TDRD3, SLIT3, EHD3,
AL590714.1, SLC5A9, RBMS1, XYLB, IFT81, ENSG00000269054, LOC100130881, ANKRD52, ENSG00000279602, UBE2E2-DT, NAT14, DLG3, PFKFB3, DOP1A, AP004609.1, TRPM4, TRAPPC5, EMG1, MMP17, PPP1R37, CHD9NB, ACOT13, CHCHD1, MIR3181, ALKBH1,
C9orf85, PRMT9, MIGA2, LINC01809, NTRK1, ENSG00000258509, ZNF317, ENSG00000232698, EXOSC1, SCAF11, PRELP, ENSG00000224467, AXIN2, LOC101929305, PGAM5, ITIH5, TGFA, TRIQK, RBM7, ZNF692, RNU6-821P, ARMC7, ENSG00000237879, NPEPPS, PMPCB,
H3P42, ENSG00000260782, MIR6760, HS3ST3A1, RN7SL636P, NXPH4, ENSG00000256591, ENSG00000238022, CST6, MT2A, PGAP3, OPRM1, ENSG00000277752, RGS2, ENSG00000227706, PSMA5, TFCP2, CHPF, ENSG00000229388, UBR2, MB, SEMA6C, NEBL, RPL7, CNTNAP3B,
SIRT6, ENSG00000267986, GNA13, TEX9, HMGCS2, IRF5, STX1A, INTS15, ENSG00000263934, ZCCHC9, RPL23, PROC, ENSG00000233825, TSSC4, LOC100422399, ENSG00000239323, ENSG00000280298, TEKT3, TCP11L1, PSMG3, DCAKD, ENSG00000250222, NVL, AL357033.1, RAB32,
CCDC85A, KCTD5, STON1-GTF2A1L, TAL2, DLX3, SIN3A, CRYZL2P-SEC16B, EVA1A, ENSG00000225442, ADIRF, GBX2, MIR4505, FAM162B, ENSG00000280198, METTL27, RHOT1, LEF1, ENSG00000180221, SCARNA2, ZNF266, POLR2J, LRRC43, GPX3, ENSG00000280406, ENSG00000260572,
BOD1L1, CCDC40, TPT1P5, MEIG1, RNU1-24P, AC073288.2, MIR3680-1, RNU6-539P, E2F1, AC020978.4, APBA2, AC007619.1, SIX5, CLIC2, DOC2B, SLC39A9, AC007349.2, DKK2, TTLL10, PTPRN, CDKN2B-AS1, MAP3K9-DT, MANBA, LINC02691, SATB2-AS1,
VENTX, AP000424.2, MAGEA12, ZNF221, LRRIQ1, MOXD1, SLC12A4, GHDC, RPL12P12, AL136172.1, NUTF2, ENSG00000145075, LINC00682, AIMP1, GPR27, GOLGA7, MISP, AL807752.5, MPHOSPH9, KIF18A, ENSG00000248118, TOMM7, MIR520E, PLXNA4, ENSG00000255872,
SHISA5, SYT16, IDH1-AS1, H4C16, SNORD3E, BFSP2-AS1, AC068580.1, CALU, SYNJ2BP, SMIM2-AS1, AC087239.1, ENSG00000254552, ENSG00000256721, ENSG00000229931, ADORA2A, SEMA7A, AL358933.1, ENSG00000114374, ARSF, AC009133.3, MARK2, EIF3K, HS3ST3B1, AL031665.2, ENSG00000229155,
LINC00471, ENSG00000196433, USB1, SNORD101, ANP32E, JMJD6, APRT, ENSG00000280014, RN7SL800P, AC003685.1, SDHAF3, THRB, MCOLN3, CRACR2B, TMEM192, ORMDL3, ENSG00000279858, TMEM266, IMPG1, PLIN2, ADD3, TOMM5, DLGAP4-AS1, LOC124903750, FAM186A,
MAML3, TRG-AS1, CEACAM5, PLEKHA5, ENSG00000247844, RBL1, AC079148.1, CELF3, PCSK2, FAIM2, TPGS2, PTH1R, RBM4, TADA2B, C12orf60, FXYD7, MTMR4, PLEKHM2, AC004597.1, LINC02518, PRKCB, PURG, AQP3, C1orf220, EXT2,
ELOB, CGAS, SHCBP1, MRPL33, DUSP11, AC018695.2, APOA2, ENSG00000214560, ENSG00000264443, SECISBP2L, TFIP11, ZNF217, GRIN1, ENSG00000243300, CASD1, CTTNBP2NL, AC018410.2, C19orf81, GNPAT, MATCAP2, AMZ2, TMEM145, SLC19A1, TBX2, AGGF1P8,
ANKRD44, IL6RP1, MGRN1, ENSG00000226389, AC005779.1, APOL6, SAP30BP, ATG3, NEURL1, CHRNB1, BAG4, MRPS35, PLXNB2, AC010761.5, KDM3B, ZBTB7C, DHX37, MYO15B, PPIP5K2, MAP2K6, TGILR, PNMA6E, LIPT1, GCN1, TIA1,
SNORA70B, ENSG00000231196, ENSG00000224040, ENSG00000224493, ZFYVE19, ENSG00000254481, ENSG00000266994, IBTK, ZNF276-AS1, MIR3142HG, CASC18, ETNK1, ASPH, CYREN, ENSG00000227755, DNAJA3, DNAI2, FAM9B, CLP1, BCAS1, RNFT1, MRPL4, ENSG00000251131, RNU6-628P, ROCK2,
AL354674.1, ECSIT, GCC2-AS1, WIPF2, LINC02889, TPSP1, ATP8A2, TRAF5, ENSG00000268107, AL136501.1, UBXN2B, MXRA5, FBXO7, RNU7-73P, SNX13, EYA4, ENOX2, TXNRD1, ENSG00000205018, ZNF148, PXT1, HAMP, ENSG00000268750, KLHL32, ENSG00000279029,
ENSG00000251535, ENSG00000261242, ZDHHC8, TRIM23, CLSTN1, GAD1, NDUFB1, ENSG00000277502, LONRF1, NHS, CDCA8, AP003306.1, AC034102.3, TRIM7, AC091488.1, MAP2K2, ENSG00000221031, KLC1, LSM7, CARD9, RNF19B, AC105935.2, ENSG00000278942, FAM216A, POLR3D,
CPOX, AL023806.1, EFNA5, ELAPOR1, FLT3, PLAC8, TH, THAP4, DTWD1, TTC13, HDAC8, BMERB1, MBD5, PIN4, AIRN, ZBTB8B, ENSG00000260669, ENSG00000279015, ZNF507, BTBD1, FUT6, ADK, HSD17B4, RNU6-1034P, LOC124900322,
AURKA, LSM2, SUPT16H, TMEM179, IFNA14, KRT18, PFAS, AC079384.1, MIR193BHG, RNA5SP85, ENSG00000253688, POLR2H, LINC00661, CRK, SUGP2, GAS1, ENSG00000277867, SENP1, VWA7, ECM2, CCDC77, NCAM2, TMEM128, COL18A1-AS2, PRELID1P1,
GALNT14, SMARCC1, PCID2, ZNF839, TAF2, B3GNT8, LOC105371430, ABHD13, SNORA24B, KCTD8, AC104695.4, LAMC1, SNORD43, TRGV7, DOCK7-DT, AC002465.1, INPP5F, CDKL2, AP000894.4, ENSG00000260899, ADNP, RAET1E, MRPL42, ABHD14A, AC124283.3,
RPL37P17, KIF21B, DCAF7, AC136475.5, RN7SL708P, EDIL3-DT, CNEP1R1, ENSG00000224637, ATP5PD, POLR1H, AC024575.1, TSFM, SCAPER, SAMD11, ANO1, RAD52, PRTFDC1, AC104653.2, LOC124904890, NCAPH2, PPP1R3D, SCUBE3, SHQ1, KLHL24, MYO1D,
VPS54, NEK2, CEP15, AP5S1, FERMT3, TRMT6, NLRX1, RUFY3, PTS, HTRA3, TYW5, EVI5, NOC2L, ENSG00000256311, LINC02613, PLA2G3, NSD1, LAMTOR1, RLBP1, GMPR, STRBP, TMED9, TRAM1, ENSG00000244183, GPR139,
ATP13A2, MAGI3, RN7SL446P, SLITRK6, OR2F1, LOC107984010, ENSG00000279956, TEP1, ZNF804A, ENSG00000279289, CCNYL1, ENSG00000250309, AC006483.2, ACTR10, AC012368.1, CKAP2, PINK1, KMT5B, MT-CYB, ZNF791, PSD3-AS1, SCMH1-DT, AC022613.3, MBTPS2, RPS10P30,
FANCE, ENSG00000248503, ZNF182, ZNF792, RN7SL108P, LOC101928965, AC091271.1, CDX1, ITM2A, ENSG00000233456, MYOM1, LRRC42, FAIM, STK24, AC018814.1, ANKRD28, SPRING1, SPRTN, COTL1, ACTR1A, CPT1A, ENSG00000277653, ZER1, AC245041.2, AP000356.1,
BCAT2, ENSG00000231931, CTDSP2, TOP2A, ECHDC3, TTC23L-AS1, RN7SL2, QKI, ACACA, AL031595.3, AC104389.2, LRRC58, TAF1C, TNFRSF19, ENSG00000163156, FOXN3, AC004975.2, ENSG00000258384, FASTK, PHF20L1, ATP5F1A, GOT1-DT, ENSG00000226342, LOC105371574, RAB23,
ENSG00000259467, IGFL4, TNFSF12, LINC02408, AC068594.1, ARPC5, AP001437.1, RPL23AP51, RN7SL575P, SCTR-AS1, SIRPA, PPP1R35, ENSG00000260735, CGB2, RPL29, HNRNPA2B1, RNA5SP252, EXOSC4, F2, FKBP10, SLC7A1, PLD3, LRRC37A3, TTC12, AC005618.1,
MIR5787, DPEP1, SLC25A33, AC097110.1, SLC2A3, SEC31B, LIN7C, FITM2, PLAAT2, PSMA3, AHDC1, ENSG00000206145, KMT2B, FNIP2, ANKRD17-DT, AURKB, NAGLU, LOC124906196, PARK7, TRIM54, BRMS1, CFAP57, AL354984.2, ABCA9, SLC30A6-DT,
NFASC, LINC02014, EID2B, CT66, KANK1, ZFP14, ENSG00000213650, CYTIP, CABYR, KDM6A, AC090618.1, SPTSSB, ABITRAM, CCNC, RUNX2, GCA, ENSG00000280053, ENSG00000267582, AC005625.1, RPS12, ENSG00000237054, SP8, OR7A19P, UBAP2L, TESK1,
SMARCD2, C3, PIP5K1A, HAR1B, ALDH7A1, ZNF205, PLD4, AC103876.1, RC3H1, MTMR2, TARDBPP2, TUT7, GJB3, VN1R64P, KLK15, AC007952.6, RNA5SP374, MIR6828, RNU7-188P, FAM240C, MIR641, CHD2, ENSG00000227376, ENSG00000230043, SLX9,
ADCK2, PSMB8, LOC105376892, AC064801.1, CRTAC1, MIR4777, SCO2, COPRS, POM121C, CTR9, PLD6, CFAP65-AS1, TRIM29, PRCC, CCDC43, CCDC66, AC055716.3, ENSG00000198658, RPL7AP11, ENSG00000235910, ADAMTS12, APOC3, HPF1, ERGIC1, STS,
HYOU1, ENSG00000255073, AC126175.2, AC068870.1, POTEC, CRTC3, SND1, FIZ1, AL162258.2, ENSG00000259155, ENSG00000225642, ZBTB49, TPRX1, ANP32B, SPAG5, KIF6, SLC25A42, ZNF593OS, DENND5A, BOLA3-DT, ZFP36L2, AC087222.1, QTGAL, RNA5SP466, FAUP4,
CTSL, RPL12P25, LEAP2, SOS1, AC064805.1, DMWD, CUEDC2, ECHDC2, NUDT5, MFF-DT, BMS1, ENSG00000278419, ZNF56P, PFN4, BRSK2, CHST13, FERRY3, MARVELD3, ZNF236, ZNF483, LINC01121, MTCH1, ENSG00000224620, CCNT2, LCN6,
SNORA13, ENSG00000272911, SDF2, AVIL, KIF15, TUBGCP6, MRPS30-DT, ENSG00000233203, TAP2, ENSG00000222604, ENSG00000235121, AC095057.2, SPATS1, KMT2C, MIR137HG, Z99572.1, ESS2, DESI1, TKFC, EGFLAM-AS5, LAMB2, LOC100421173, ENSG00000225194, LINC02987, AC090952.2,
EPS15, ENSG00000270711, LOC105375344, ZNF385B, SUMO3, ENSG00000167807, ENSG00000254275, ENSG00000280166, AC005520.5, AC091564.5, AIG1, SACK1A, ATG2A, AC007566.1, SMG1P1, DUX4L33, BMP8B, CALM3, DGKI, STK11, ENSG00000279237, ENSG00000226853, SNHG5, AC083806.3, SMIM12,
AFF4, CSTF3, UBE2B, MT-RNR2, PDCL2, SNORD55, MIR3165, UBL5, VMA21, ITPK1-AS1, FLNC-AS1, LINC02908, CCAR2, ENSG00000224161, TRPV4, AL353804.1, AD000671.3, CABLES2, ENSG00000283619, TTYH3, POLR2J4, JAK1, ENSG00000233792, TM2D1, STMP1,
ARHGEF12, TMEM30A-DT, RRP1, RNU2-52P, ENSG00000259023, FAM89A, CPPED1, HRK, UCKL1-AS1, MYLIP, LUC7L, PLEKHG2, ZNF37A, STRA8, ENSG00000229101, ALOX5AP, ENSG00000232917, A1BG, ENSG00000232725, PPM1D, TTLL10-AS1, OLIG1, YJEFN3, TRNT1, EIF3B,
PITPNA, ABL1, AMFR, ENSG00000283245, SEC1P, AC074138.1, HSP90AA1, ENSG00000279880, CYP4V2, SLC38A4-AS1, ZNRF3, FBXL6, MOAP1, CEACAM1, INTS9, PBX1-AS1, AC083900.1, ARHGAP8, ZBTB9, PTPRD, SHLD2, AC010973.2, HSBP1, ICE2, MLF2,
ENSG00000280354, EDIL3, LZTS2, GSK3A, NAA15, GADD45B, ENSG00000258620, LOC107986951, STK33, LINC01508, PEDS1, MXD4, LINC01484, MARCHF10, RNU6-898P, GOLGA1, ABCD2, MYO10, NCAN, TMEM139, SMIM14-DT, H2BC18, HOXB4, P3H4, ENSG00000274086,
AL390294.1, PLIN3, ENSG00000238755, BICC1, TTLL9, COPZ2, AP2A2, PRDM6, RHOXF1P1, ARHGAP29-AS1, ENSG00000225779, PRDM6-AS1, UBE2N, MT1X, DPY19L4, RAB11A, CYP26B1, DGAT1, GTF3C2, DDIT4, NDST2, TGS1, AC127521.1, HCN2, NANOGP3,
RGS20, SLC34A2, LINC00879, CHSY1, ENSG00000106540, ZC3HC1, SIPA1L2, MED20, ENSG00000256966, UBASH3A, LAD1, ENSG00000258785, FBXO22, ENSG00000227397, ANKUB1, PCYOX1L, COQ7-DT, EXPH5, NDUFV1, C17orf107, ARMC10, ENSG00000228917, AP2S1, MRPL45, C11orf58,
KRT7, HROB, RPL36P10, ANKLE1, DNAAF19, ZNF672, LOC286177, PAIP1, YES1, TFGP1, SREBF2, AC016831.1, CLSTN3, CDH22, DYNLT1, AC233701.1, LINC02345, MTMR10, DCBLD1, ARMC9, ENSG00000258503, LOC100419774, TESMIN, ENSG00000262803, EXOC4,
LINC00974, AC005197.1, AC078962.3, LPGAT1-AS1, MRPS6, ENSG00000241438, TBC1D31, MMUT, KLF5, KNG1, PCGF3-AS2, KIF11, ZNF625, EWSR1P1, NCOA6, HSPG2, KRT18P4, CLDN19, PRPF8, CPNE6, ENSG00000282697, CEP170B, ADCY2, SEC24B-AS1, SCNN1G,
WRAP53, COX7B, RNU7-27P, ZNF747, IFNGR2, ENSG00000254706, SLC22A23, AC008440.3, ENSG00000228335, AC074050.2, NACAD, AC090527.3, NTF3, ENSG00000226564, ENSG00000257894, ATMIN, C17orf100, SLC4A11, ENSG00000256385, COL17A1, LGI3, LINC02172, LAMA5-AS1, CSAD, HYAL2,
TACO1, HOPX, INTS5, SANBR, TOR1AIP1, TTC8, LOC124900437, TSR1, ENSG00000279757, DCLRE1A, ENSG00000227110, ATP1A1, ENSG00000237298, ECHDC1, ABHD4, AC095050.1, SORT1, ORAI3, ENSG00000247324, USP14, GPATCH11, EP300-AS1, SIRT7, ENSG00000231236, AC108134.2,
TPMT, IQGAP2, RNA5SP233, ZHX1-C8orf76, SNRNP70, NCF4-AS1, AMIGO1, MCRS1, ENSG00000261332, BLACAT1, SPIDR, KRT79, CEP43, VPS39, AADACP1, PNLIPRP1, TMEM62, MMRN2, IGSF10, ENSG00000272195, LOC100419318, DEPP1, RPL36, ABCB9, MIR7-3,
ZNF577, ISG20, XKR6, USP29, PRDM15, MYL9, UPF2, STEAP2, TRIAP1, IL1B, COX11, ENSG00000270518, ENSG00000237836, ZNF28, KARS1, PIWIL3, ECE1, CSPP1, RAB43, CHEK1, LOC124900270, STUM, PRPF38B, ROCK1, METAP2,
MED22, KRTAP5-14P, RNF2, ADGRV1, LCEP1, ENSG00000063587, ACAD11, RPP40, DCAF8, LOC105373220, ENSG00000267751, ENSG00000246250, CCT5, DPY19L2, ZNF410, RPL23AP74, DCAF6, CDIPT, GP1BA, NT5C3B, AC079354.2, ZDHHC8BP, ARL8A, LIN9, TDRD10,
DHRS12, ENSG00000145391, PRKX, CLTC, AC080129.1, RNF225, TMEM161B, SMPD1, GRAMD4, ENSG00000231302, ENSG00000224616, ENSG00000196951, HSP90B3P, PCDHGB9P, ANKRD1, KALRN, RNU2-19P, MTFR1, SRCIN1, ENSG00000258569, ENSG00000267335, AL023584.2, ENSG00000279700, USP11, OTUD6B,
PCDHB3, VPS26B, CHD9, RNF208, ADAM8, AP001107.2, TMEM170A, ANKRD33B, FABP3, CPLX2, USPL1, ZNF44, IVL, ORC2, KRT14, PORCN, ATP2B3, ENSG00000225640, RNU6-1066P, RTCB, LY6S-AS1, MYOCOS, PPIH, TAP1, EVX1-AS,
ENSG00000259521, ENKUR, NES, NPTX2, UGGT2, ST6GALNAC6, AC107884.2, ENSG00000267140, ENSG00000239626, DYNLRB2, NAF1, MIR211, CADPS, TPPP2, TMEM63A, ADAM12, STARD10, ITPK1, KCTD14, FRMD3, ICMT-DT, PDIK1L, CEP295, HOXD1, CCNK,
XRN1, DISC1, HBA1, ENSG00000272523, AC079414.1, NSD3, YAE1, WDR7, RN7SL134P, GNB1, PKIB, TRPC4AP, COPA, LINC02541, COX6B2, LINC01587, AL359237.1, ENSG00000266575, ILRUN-AS1, AC004241.2, SETD2, FKBP7, ENSG00000270419, CREB3L3, HTR5BP,
OPRL1, ARL2BPP5, LRGUK, ERAP1, SVOPL, RAB31, PSMC1, ENSG00000255517, SPESP1, ARHGAP19, OXA1L-DT, PRSS3P3, REEP2, ENSG00000236355, ABL2, DYNC2H1, TMEM232, ENSG00000225938, AC013731.1, RAVER1, PCGF6, SPATA13, ENSG00000222024, ENSG00000236790, MIR3936HG,
SP100, ENSG00000279120, AC068418.1, GCNT2, AC018653.1, BEST3, PTPN9, TKTL1, AL031600.2, VPS37A, POM121, PPP2R3B, NSRP1, ASB8, C2orf42, RERG, RPL34P5, IGLV1-47, RPLP2, DNAJA1, AC008641.1, SBF1P1, ENSG00000141858, CYTH1P1, CTSZ,
ADA, NKAIN2, STK17A, SLC22A6, ENSG00000259555, ENSG00000283635, ENSG00000233723, SEC11C, STAG1-DT, DZANK1, OPRK1, ENSG00000257622, DRAXIN, AC010745.4, ZPR1, TMEM63B, TMED3, C1QBP, PGC, GRAP2, LINC01585, ENSG00000163602, ECEL1, KPNA2, SMG1P5,
MAP3K2-DT, ENSG00000261461, ENSG00000229546, ATP6V1D, AASDH, FAM184A, TCF7L1, YIPF1, IGLV5-45, AC084082.1, METTL21A, ENSG00000259413, TIMP1, FZD3, APOC2, DMBX1, ZNF365, NAGK, SLC25A47, GCLC, TLN2-AS2, MARCHF6, ZDHHC12, RNY4P20, AGMO,
STIP1, PRKCSH, ENSG00000278342, CFAP54, DBP, ENSG00000170919, SMIM26, RELT, ITPKC, BRCA2, PRG4, MIR573, GTSF1L, DDX59, AC007849.1, VASH2, GEMIN5, NEDD8-MDP1, GSG1L, MUC20, ENSG00000239941, ARFGAP3, SPO11, TGFBI, RPL22L1,
KAT6A, CCDC190, ARHGEF7-AS2, ENSG00000282774, ENSG00000219027, PRX, ENSG00000238290, LINC02244, ELK3, AVPR1B-DT, BHLHE41, LOC105375268, SNORD114-1, ENSG00000280083, RBAK, GJB4, ENSG00000273155, DGKH, NUPR1, ENSG00000253120, FCGR2A, ENSG00000255400, CWC27, SNORD125, CYLD,
SPART-AS1, ID2, NDUFA2, LINC00926, ENSG00000213332, ENSG00000204933, CNBD2, AL356414.1, HNRNPF, MIR3180-4, KCND1, RIC3, LMBR1, PPP1R3G, HNRNPDL, SLC25A35, IMP3, MRPL35, WSCD1, AC135012.2, PANX2, LOC101928107, ENSG00000272381, EPM2AIP1, MIR941-4,
TFG, IL13RA2, ANO2, PITX1-AS1, AC022201.2, ZNF254, ENSG00000183674, MAZ, ATP8A1, RAB4A-AS1, RNF38, ENSG00000269403, LINC01227, MEGF11, ENSG00000223828, CPN2, CA12, LOC101928924, ANKRD18B, GRM4, WDR81, GADD45A, SINHCAF, C1QL1, LRRTM1,
SETD3, S100A12, ZNF550, PLA2G15, RETREG2, LINC02126, ZNF335, ZNF713, ENSG00000206549, ADRA1A, FLNC, AC012313.9, CRIPT, PYGO2, AZIN1, EFCAB13, ENSG00000259441, EFR3A, LOC112267969, TTC7B, ST3GAL1, AC010198.1, MTF1, ARHGAP12, TMCC1-DT,
FTX, ENSG00000224861, AL049840.4, BMP6, CHKB-DT, ERCC2, DBF4B, RN7SKP130, LINC02410, ENSG00000279584, RAB6C, CREBZF, ACOT11, ROR2, LY6E, TOB1, STK25, UACA, MXI1, ENSG00000256898, ENSG00000279744, TTC4, SLC4A8-AS1, AC099684.3, MECR,
VGLL4, LOC124904965, FECH, KLRK1, ENSG00000260803, APC2, EAF1, GTF2H5, RC3H2, PPHLN1, AC012409.4, THOC5, SEPHS1, CARMIL1, TMX1, MIR941-2, DZIP1, AC090630.1, IL27, KLHL41, ACE, MIR6739, EFNB3, AC002480.2, RNF122,
NTPCR, AL133492.1, SEC22B, AL022318.1, AC138207.4, GNGT2, CNPPD1, NXT2, POLE4P1, OCLN, RNU6-1021P, C5AR1, RPS2P5, LAYN, NPRL3, EPDR1, DDX10, ZNF185, ENSG00000232915, PTEN, RBM38, C17orf78, ENSG00000270504, OAT, KCTD11,
LOC100505942, ENSG00000248015, EMILIN3, MAP2K5-DT, SERPINB11, ENSG00000226032, ESYT3, GAS2L3, CBL, AL162591.2, DNAJC5, PALM2AKAP2, C1orf162, ZNF687, TUBA3FP, GON7, F2RL3, FAM117B, MIR5687, CTNND2, AC092849.2, GALK1, ENSG00000269755, ZMYM2, ENSG00000279126,
ASCC2, ENSG00000273654, LAMTOR4, ENSG00000232334, CD9, AL353658.2, RN7SL706P, ENSG00000268870, SLC9A3-OT1, POGZ, ARHGEF2-AS1, GNG2, CABP5, DYNC1I1, HNRNPA3P15, ENSG00000250472, IL12RB1, PHIP, ZNF536, ENSG00000278977, RANGAP1, UPRT, TPRN, TRIP12, SND1-IT1,
USP22, RNPC3P1, PIAS2, RN7SKP168, SUB1, CCDC170, TM9SF4, KCTD7, DCAF4, ZIC1, RHPN2, RIDAP1, STIM1, BOP1, LHFPL2, ENSG00000274813, FOXP4, AP000317.1, PSMB3, ENSG00000258566, ASPG, SMPDL3B, ZNF8-DT, IL11, SNAPC1,
THRA, ENSG00000227486, SGPP2, RNU6-716P, ENSG00000268903, ENSG00000231584, NBEA, PIK3C2B, ZNF541, FAM43B, ZNF799, BIRC5, RAD51, RNU6-1013P, MIR6784, RMDN3, ARMH4, PARVA, ABCA5, PLAAT1, FIGN, NEUROG1, LRFN2, PIGT, AL133371.1,
ENSG00000215158, GPALPP1, PWWP3A, PFDN4P3, AC008080.2, SNCG, ENSG00000274396, AC008083.3, GAL3ST4, CAV3, ENSG00000236894, MIR3613, LYPD5, RXFP4, ENSG00000248668, MTMR9, LINC02026, PRSS30P, EMC3, CYP4F12, PSMA1, LOC105372969, INTU, ENSG00000237637, AGRN,
RPUSD2, GFRA2, FOXP1, ZFP64, COMMD5P1, LRRD1, ZSWIM4, ECI2, RNU6-8, AK3P7, DOP1B, ENSG00000278181, CABP1, MAPKAPK2, NEIL1, DROSHA, TNFAIP8, RNU6-921P, FKBP1A, SH2B2, BMP3, CCDC24, PHACTR4, B3GAT2, ARL8B,
SPACA5, CCDC83, TRAPPC13, PC, TRD-AS1, ZNF558, ENSG00000232044, KAZALD1-DT, LINC02688, GULP1, RNU6-914P, WDR43, AC106795.3, WIPF3, CYP39A1, TEFM, DUSP16, HES5, ENSG00000259098, AL391001.1, NLE1, DENND1C, ENSG00000249590, MAPK15, AC034102.4,
GPD2, BLOC1S3, MAOB, ENSG00000269800, ENSG00000260742, SLC7A7, ENSG00000272721, TCHP, KAT7P1, AL353771.1, GRM7-AS3, FAM177B, DCLK2, PTMA, LINC00479, UFSP1, MED12, AC113391.1, RHBDD1, SMG7, RNF123, RPS6KL1, MYT1L, CPNE5, H2BC5,
YAP1-DT, PAEP, PITX1, RN7SKP112, YAP1, PAQR8, MRPL32, AC021594.2, ATAD2B, GDPD3, LOC100419928, FHOD1, H3C8, MAP2K1, TRIM14, IER3, ITK, AL158847.1, MCPH1, TRAPPC9, SLC25A15, ZNF830, AL008718.2, VARS2, AL512274.1,
RPL31P4, ENSG00000233871, MRPL11, RNA5SP96, CTBP1, LOC107985535, LINC01103, ERBB4, COQ7, NUF2, SH3BGRL2, GRK2, AL356310.1, AC012313.7, LINC02343, ENSG00000270136, SOX13, AC005324.5, KDM4A, SCRG1, GOT2, ADD2, GFRA1, PEX11G, NRDE2,
PLXNB1, AL133297.1, USP34, KCNH8, COX10, GBE1, RELL1, ARHGAP20, MAPK8IP3, TP53BP1, AC099343.2, FSTL1, THBD, BAZ1B, TSLIG1, MIR4729, ERGIC3, ENSG00000224829, PNKP, ACSM3, AMN, IFT57, ENSG00000232791, AL136309.4, CFAP418-AS1,
NOS1, ENSG00000254762, C1R, AC022509.4, ENSG00000174403, METTL5P1, SGSM3, BOC, MIR6819, PDK2, ENSG00000234142, TMEM198, SLC25A12, PSD2-AS1, POT1, TENT5B, AL162497.1, ENSG00000271949, RPL21, PITX2, ENSG00000224839, RNF215, ZC3HAV1, HEPH, ENSG00000253702,
ENSG00000242911, NR3C2, ENSG00000269514, ENSG00000253072, DNAJB6, ENSG00000260430, ZNF248, MYO6, ATP6V0E1, ASB7, TM4SF1-AS1, DDX24, KBTBD7, AP3M1, ENSG00000283511, FBXO17, RN7SKP142, CFAP20, KRT19, PCNX1, UNC5CL, RBM25, TPTEP1, RNF32-DT, TWIST2,
RN7SL51P, VEGFD, FBXL19, ATXN7L3, NBPF9, AP003555.2, AC211476.2, CDYL-AS1, AL050404.1, AC104002.3, ARRDC3-AS1, ENSG00000165121, ENSG00000228956, GRAMD1C, KMT5C, AP3S1, RNU1-84P, CARNMT1, SSC4D, LINC00656, TATDN2, WASHC5, NOTCH3, KCNC1, RNF168,
AC018680.1, ADGRB3, CDKN1A, AC120114.2, LYPD3, BCCIP, AQP6, MIR4668, EIF2B1, ENSG00000257582, AL445423.1, PDK4, ENSG00000257830, SSBP1, TARM1, RPS4XP22, FBH1, CTSL3P, ANKHD1-DT, ENSG00000224358, SEC61B, AL096869.3, ENSG00000263212, LIN52, ENSG00000266473,
ASAP1, LOC102724178, AC069285.2, SNORD124, ZNF516-DT, ESPN, PLEKHG7, ACTB, PLEKHA3, TOMM20, RABL6, ARPIN-AP3S2, RPS2P7, U47924.1, NRARP, NUS1, CSKMT, ENSG00000270243, HNRNPL, LOC102723305, LOC105372441, EMC9, KCNH2, MCAM, PNPLA8,
SLC20A1, SYNCRIP, TM4SF4, ENSG00000220378, ENSG00000240063, TFEB, COL18A1, PCSK6, BRAT1, TBL1XR1, SCAF1, ENSG00000256951, CMIP, TIPIN, AL008721.2, HERC3, LOC124906892, ENSG00000232320, AP001476.3, CIB1, SETD1B, AL365434.1, ZMYND15, ENSG00000249141, LINC02900,
RNU6-850P, MOCS2, GALNT1, LOC100422614, FAM110B, SHOX2, PRAME-AS, TMOD3, YY1, ENSG00000254305, RBL2, STEAP1, AC024257.5, COPS5, CCDC78, CCDC14, CATIP, TIGD1, AC005776.2, AC009806.1, ENSG00000254332, GDF2, AC025521.1, LEMD1, OSCP1,
FAAP24, ZNF514, RPS6KA2, TEX26-AS2, KRT42P, LRP4-AS1, AL138966.2, NUDT16, LIN28B, ENSG00000259346, FBN2, CCL14, AL161669.3, HYI, OR7D4, AL136131.3, ST8SIA2, PDE4DIPP6, GON4L, Z82243.1, RNA5SP333, ENSG00000249790, RALB, FXYD1, EPB41L1,
CEP19, DDX18, COX5A, VN2R10P, FAM120A, MAP7D3, RNF103-CHMP3, AC027682.6, NMRAL1, CNKSR1, NTNG2, MRPS18B, TMEM184A, ENSG00000279304, DIRAS2, TBC1D4, SHPK, MS4A1, CCDC198, PCYOX1, ENSG00000273512, RN7SKP250, FHL1P1, SLC68A1, TMEM147,
MIR548Z, ZBTB37, ATP1A1-AS1, SLC4A2, CCT6B, KCNIP1-OT1, AL022328.1, ENSG00000278050, HLA-C, HNF4G, FBXL2, AL513165.1, ENSG00000273297, ENSG00000224987, H3-3A, CPED1, ZNF232-AS1, ENSG00000232104, SMCR8, RP9P, RIPK2, AC135050.3, AC008763.1, WDR53, ENSG00000233438,
SALL4, ENSG00000244255, ENSG00000253111, ENSG00000159239, ENSG00000273049, Metazoa_SRP, ENSG00000267519, TXN2, SLC9A3, AC104521.1, DISP3, CIBAR2, LINC01864, PFDN6, AC104506.1, NR3C1, AL645608.7, LCLAT1, SRP54, CNKSR2, MIR22HG, ENSG00000259929, SHISAL2A, VSIG10L, ENSG00000264860,
SGTB, NDUFB4P2, ENSG00000258924, DDX56, ENSG00000250740, DNAH1, KDELR2, ENSG00000283620, SAP18, HOOK3, ZNF280C, DELE1, AL353803.2, LINC00160, ENSG00000271483, NPPB, ENSG00000223485, SEMA6A, MIR550B1, LINC01304, AC009041.4, AC087190.2, HCG9, HBEGF, FLAD1,
MIR4489, PXDN, HCG25, RNA5SP504, OSBPL7, ENSG00000283224, WNT16, ZNF282, ENSG00000242142, EYA3, ENSG00000255730, ENSG00000277583, LRRC57, EFNA4, SACK1D, LINC00838, SH3BP4, USP30, AC019257.2, SNRPD3, SLC46A2, COL8A2, MPG, ENSG00000283208, ENSG00000244619,
ENSG00000245694, TOR1AIP2, MDP1, ARHGEF7, ENSG00000242953, SOD2, MIR145, TMEM200B, AC005342.1, SEMA3E, ZG16, LOC124900454, EXOC3L1, DNAJC27, ELK1, AL355312.2, LINC00957, CREB3L2-AS1, KIAA1143, SAR1B, SLC66A3, PKD2, ENSG00000258445, IFNA11P, AC097381.2,
KGD4, CRPPA, CPEB2, TSR3, ARRDC2, RNF181, ST3GAL6, OPLAH, TRIB2, HOMEZ, DDX5P1, CUL7, ENSG00000228482, NFKBIZ, DDX41, GNB4, NEURL1-AS1, ENPEP, ENSG00000268361, CDC42BPA, C11orf24, GPIHBP1, ACP5, DAP-DT, ENSG00000231167,
EI24, FBLN2, ENSG00000272869, ENSG00000242990, UPB1, GRIN2A, RPL27, ELN-AS1, AUNIP, SNAPC3, KCNIP1, ADTRP, ENSG00000229664, ENSG00000258074, AL354984.1, AC087521.3, ADGRG4, ZNF736, ZNF202, AC007283.1, PALM2, PEX11B, PLIN5, ANXA11, QRICH2,
DDB1, ITGA7, PBX4, AC126696.1, AC011498.1, TMEM67, RABL3, ENSG00000267268, MRGPRG-AS1, NUP210, SLC30A7, LY6G5B, ALS2CL, PPP2R5C, SNORA74D, WDR5B, IQCF3, ONECUT2, RBMX2, ENSG00000197912, GPR39, HIF1AP1, KCP, PIK3IP1, RNA5SP237,
ZNF219, AC025259.1, LYRM9, AL135902.2, ATP11C, MX1, ENSG00000242337, RNU6-197P, AP005264.4, KCND2, FAM171A1, ZNF614, ENSG00000231547, CROCCP3, IGF1R, GPBP1L1, ENSG00000236770, IFNGR1, BCKDHB, STYXL1, RPL31P55, GAR1, ASAH2B, KRABD3, ENSG00000270252,
LOC105370645, SLC41A1, CRYM, LOC105376292, TBC1D12, OLR1, LINC02522, RUSC1-AS1, ANKRD42, GALNT3, HJV, ATP5MK, GABBR1, RNU1-38P, AC092119.3, E2F6, DPCD, PLK2, INTS1, SH3BP2, CCDC136, WDR91, MIR373, SERAC1, LINC02722
